Relations of Homo sapiens CSRNP2 in MSigDB transcription factor motif sets, through Pathway Commons

CSRNP2 has its expression controlled by ESRRA; FOXM1; GCM1; GTF3A; IRF1; KAT2B; MAZ; SMAD1; SOX5; SP1; SRY; STAT1.